Organism: Mus musculus
Source: miEAA, NPInter mature

microRNAs (22):
mmu-miR-136-5p, mmu-miR-185-5p, mmu-miR-188-5p, mmu-miR-217-5p, mmu-miR-28a-5p, mmu-miR-302c-3p, mmu-miR-324-5p, mmu-miR-340-5p, mmu-miR-3473a, mmu-miR-34b-5p, mmu-miR-34c-5p, mmu-miR-448-3p, mmu-miR-449a-5p, mmu-miR-449b, mmu-miR-449c-5p, mmu-miR-491-5p, mmu-miR-493-3p, mmu-miR-5124b, mmu-miR-7061-3p, mmu-miR-708-5p, mmu-miR-7239-3p, mmu-miR-882

microRNA set: NONMMUG040154
